superpathway of pyrimidine ribonucleotides de novo biosynthesis
Homo sapiens, Biocyc, Enrichment Map gene sets

Identifier: PWY0-162

Genes (14):
NME7, NME6, NME2, CAD, UMPS, CMPK2, NME1, CTPS2, DHODH, CTPS1, NME5, NME3, CMPK1, NME4
